# Mismatch Repair WP1257

Organism: Mus musculus
Source: Enrichr library WikiPathways 2024 Mouse
Set type: genes taking part in a curated pathway
Resource: https://www.wikipathways.org/

Genes (9):
- Exo1 (exonuclease 1)
- Lig1 (ligase I, DNA, ATP-dependent)
- Mlh1 (mutL homolog 1)
- Msh2 (mutS homolog 2)
- Msh6 (mutS homolog 6)
- Pcna (proliferating cell nuclear antigen)
- Pold1 (polymerase (DNA directed), delta 1, catalytic subunit)
- Rpa1 (replication protein A1)
- Rfc1 (replication factor C (activator 1) 1)
